Pathway: BIOCARTA_NUCLEARRS_PATHWAY
Species: Homo sapiens
Database: MSigDB C2, Enrichment Map gene sets

Genes (33):
NR1H3, ABCD3, ABCG1, ABCA1, CYP4A22, NR0B2, ABCB4, ABCD2, RARA, CYP2B6, ABCG5, RARG, CYP8B1, PPARD, ABCB11, PPARA, ABCC2, RARB, ABCC3, CYP26A1, CYP1A2, VDR, NR1I2, CYP27B1, CYP4A11,
CYP2E1, CYP2C9, ABCB1, NR1H4, CYP24A1, CYP3A4, PPARG, NR1I3
